Organism: Caenorhabditis elegans
Source: WormBase phenotype annotations (part 5 of 7)

Genes whose perturbation gives this phenotype, continued:
- B0250.7: (RNAi) WBPaper00005654; (RNAi) WBPaper00006395; (RNAi) WBPaper00025054
- lgmn-1: (RNAi) WBPaper00004651
- rpl-31: (RNAi) WBPaper00004402; (RNAi) WBPaper00025054; (RNAi) WBPaper00064339
- zyg-12: (RNAi) WBPaper00005654; (RNAi) WBPaper00006395; (RNAi) WBPaper00024497; 1 more
- T20D3.13: (RNAi) WBPaper00024925
- npp-9: (RNAi) WBPaper00004403; (RNAi) WBPaper00005599; (RNAi) WBPaper00005654; 7 more
- lgg-2: (RNAi) WBPaper00024200
- Y53C10A.15: (RNAi) WBPaper00006395
- lsm-1 (U6 snRNA-associated Sm-like protein LSm1): (allele) WBPaper00047010; (RNAi) WBPaper00029258; (RNAi) WBPaper00047010
- paf-2: (RNAi) WBPaper00004651; (RNAi) WBPaper00024453
- Y40B1B.7: (RNAi) WBPaper00004651
- hlh-29: (RNAi) WBPaper00029063
- dcaf-1: (RNAi) WBPaper00006395
- kcc-1 (K+/Cl-Cotransporter;Solute carrier family 12 member 6): (RNAi) WBPaper00004651
- znf-593: (RNAi) WBPaper00004403; (RNAi) WBPaper00025054
- taf-5: (RNAi) WBPaper00004402; (RNAi) WBPaper00004651; (RNAi) WBPaper00005599; 4 more
- mltn-3: (RNAi) WBPaper00006395
- cct-3: (RNAi) WBPaper00005654; (RNAi) WBPaper00006395; (RNAi) WBPaper00025054
- rab-6.1: (allele) WBPaper00041559
- lias-1: (RNAi) WBPaper00004403; (RNAi) WBPaper00005654; (RNAi) WBPaper00025054
- ifd-2 (Intermediate filament protein ifd-2): (allele) WBPaper00004897; (RNAi) WBPaper00024590
- fbxa-62: (RNAi) WBPaper00025054
- arv-1: (RNAi) WBPaper00005654
- F38A1.8: (RNAi) WBPaper00005654; (RNAi) WBPaper00006395; (RNAi) WBPaper00025054; 1 more
- hda-1: (RNAi) WBPaper00005654; (RNAi) WBPaper00005214; (RNAi) WBPaper00006395; 5 more
- W07E6.5 (G_PROTEIN_RECEP_F2_4 domain-containing protein): (RNAi) WBPaper00005599
- rpa-1: (RNAi) WBPaper00005599; (RNAi) WBPaper00005654; (RNAi) WBPaper00006395; 2 more
- hlh-1: (allele) WBPaper00025190; (RNAi) WBPaper00025054; (RNAi) WBPaper00027756; 2 more
- arx-2: (allele) WBPaper00038341; (RNAi) WBPaper00005654; (RNAi) WBPaper00005603; 4 more
- C42D8.13: (allele) WB:WBVar00249433
- ego-1: (RNAi) WBPaper00004402; (RNAi) WBPaper00006395; (RNAi) WBPaper00025054; 1 more
- rme-8: (RNAi) WBPaper00004402; (RNAi) WBPaper00004651; (RNAi) WBPaper00006395; 4 more
- wah-1: (RNAi) WBPaper00004651; (RNAi) WBPaper00025054
- F10G2.2: (RNAi) WBPaper00005599
- C44B12.6: (RNAi) WBPaper00005654
- mdt-4: (RNAi) WBPaper00025054
- Y54G9A.7: (RNAi) WBPaper00025054; (RNAi) WBPaper00024925
- E03H4.8: (RNAi) WBPaper00006395; (RNAi) WBPaper00037682
- dad-1: (RNAi) WBPaper00004402; (RNAi) WBPaper00006395; (RNAi) WBPaper00025054; 1 more
- kel-3: (RNAi) WBPaper00024925
- knl-2: (RNAi) WBPaper00004402; (RNAi) WBPaper00005599; (RNAi) WBPaper00006395; 1 more
- mrpl-45: (RNAi) WBPaper00031869
- sdz-24 (OB domain-containing protein): (RNAi) WBPaper00029258
- cln-3.2 (Battenin): (RNAi) WBPaper00005599
- hmg-3: (RNAi) WBPaper00005599; (RNAi) WBPaper00005654; (RNAi) WBPaper00006395; 2 more
- C14B9.15: (RNAi) WBPaper00004403; (RNAi) WBPaper00025054
- ran-4: (RNAi) WBPaper00004402; (RNAi) WBPaper00006395; (RNAi) WBPaper00025054; 4 more
- ogdh-1: (RNAi) WBPaper00004651; (RNAi) WBPaper00005654; (RNAi) WBPaper00006395; 1 more
- gna-2: (RNAi) WBPaper00004402; (RNAi) WBPaper00006395; (RNAi) WBPaper00024497; 2 more
- him-10: (RNAi) WBPaper00004403; (RNAi) WBPaper00004737; (RNAi) WBPaper00005599; 5 more
- tank-1: (RNAi) WBPaper00037682
- C02C6.16: (allele) WBPaper00003831
- pcmd-1: (allele) WBPaper00056596
- tbx-9: (RNAi) WBPaper00006477; (RNAi) WBPaper00024194; (RNAi) WBPaper00025190; 1 more
- acdh-12: (RNAi) WBPaper00006395
- ant-1.3: (RNAi) WBPaper00025054; (RNAi) WBPaper00029258
- dot-1.1 (Histone-lysine N-methyltransferase, H3 lysine-79 specific): (allele) WBPaper00057029
- csc-1: (RNAi) WBPaper00025054; (RNAi) WBPaper00024925; (RNAi) WBPaper00029258
- B0285.17: (RNAi) WBPaper00029258
- tbce-1: (RNAi) WBPaper00005599; (RNAi) WBPaper00025054
- C33D9.13 (uncharacterized protein): (RNAi) WBPaper00024200
- unc-108: (RNAi) WBPaper00030935; (RNAi) WBPaper00034674
- mel-32: (RNAi) WBPaper00005654; (RNAi) WBPaper00006395
- ran-3: (RNAi) WBPaper00005599; (RNAi) WBPaper00005654; (RNAi) WBPaper00025054; 2 more
- mcm-4: (RNAi) WBPaper00004402; (RNAi) WBPaper00006395; (RNAi) WBPaper00025054; 2 more
- ipgm-1: (RNAi) WBPaper00004402; (RNAi) WBPaper00025054; (RNAi) WBPaper00024424; 1 more
- eif-6: (RNAi) WBPaper00025054; (RNAi) WBPaper00064339
- pir-2: (RNAi) WBPaper00005599; (RNAi) WBPaper00025054
- hcp-4: (RNAi) WBPaper00004402; (RNAi) WBPaper00004735; (RNAi) WBPaper00004736; 3 more
- ceh-32: (RNAi) WBPaper00004651; (RNAi) WBPaper00006395; (RNAi) WBPaper00027756; 3 more
- his-64: (RNAi) WBPaper00004651; (RNAi) WBPaper00006395; (RNAi) WBPaper00025054
- spe-26: (RNAi) WBPaper00004651; (RNAi) WBPaper00029258
- mis-12: (RNAi) WBPaper00004651; (RNAi) WBPaper00025054; (RNAi) WBPaper00024437
- enri-2: (RNAi) WBPaper00005599
- F08B1.8: (RNAi) WBPaper00029258
- Y113G7C.1: (RNAi) WBPaper00004651
- ZK795.3: (RNAi) WBPaper00005599
- let-504: (RNAi) WBPaper00004402; (RNAi) WBPaper00006395; (RNAi) WBPaper00025054
- T09A5.5: (RNAi) WBPaper00005654; (RNAi) WBPaper00025054
- ast-1: (RNAi) WBPaper00029258
- rps-7: (RNAi) WBPaper00004402; (RNAi) WBPaper00025054
- maph-1.2: (RNAi) WBPaper00044312
- nfs-1: (RNAi) WBPaper00024497; (RNAi) WBPaper00025054; (RNAi) WBPaper00029258; 1 more
- gsk-3: (allele) WBPaper00032251; (RNAi) WBPaper00004402; (RNAi) WBPaper00004651; 8 more
- ints-7: (RNAi) WBPaper00005654; (RNAi) WBPaper00006395; (RNAi) WBPaper00025054
- atn-1: (RNAi) WBPaper00025054; (RNAi) WBPaper00024200
- lpd-6: (RNAi) WBPaper00024925
- rps-3: (RNAi) WBPaper00004403; (RNAi) WBPaper00025054
- rbmx-2: (RNAi) WBPaper00005599; (RNAi) WBPaper00005654; (RNAi) WBPaper00006395; 3 more
- smc-3: (RNAi) WBPaper00004651; (RNAi) WBPaper00005937
- eif-2Bbeta: (RNAi) WBPaper00004402; (RNAi) WBPaper00025054; (RNAi) WBPaper00064339
- sec-10: (RNAi) WBPaper00029258
- rpb-2: (RNAi) WBPaper00004403; (RNAi) WBPaper00005654; (RNAi) WBPaper00004769; 2 more
- lars-2: (RNAi) WBPaper00024925
- gras-1: (RNAi) WBPaper00005599
- R09F10.3: (RNAi) WBPaper00004651
- acn-1: (allele) WB:WBVar00249870
- spdl-1: (RNAi) WBPaper00005654; (RNAi) WBPaper00006395; (RNAi) WBPaper00024497; 2 more
- K05C4.4: (RNAi) WBPaper00024925
- vit-5: (RNAi) WBPaper00005654
- Y73B3B.3: (RNAi) WBPaper00024200
- Y39A1A.22: (RNAi) WBPaper00038057
- nas-7: (RNAi) WBPaper00029258
- B0207.6: (RNAi) WBPaper00005599; (RNAi) WBPaper00025054; (RNAi) WBPaper00064339
- sars-1: (RNAi) WBPaper00005654; (RNAi) WBPaper00006395; (RNAi) WBPaper00025054
- dars-1: (RNAi) WBPaper00004540; (RNAi) WBPaper00004403; (RNAi) WBPaper00005486
- T26A5.13: (allele) WB:WBVar00251926
- his-35: (RNAi) WBPaper00025054
- lin-35: (RNAi) WBPaper00024497; (RNAi) WBPaper00024320; (RNAi) WBPaper00027756; 1 more
- phdh-1: (RNAi) WBPaper00004651
- cra-1: (RNAi) WBPaper00004651; (RNAi) WBPaper00005654; (RNAi) WBPaper00024497; 1 more
- F34D10.3: (RNAi) WBPaper00004651; (RNAi) WBPaper00027135
- rpb-7: (RNAi) WBPaper00004402; (RNAi) WBPaper00006395; (RNAi) WBPaper00025054; 1 more
- smi-1: (RNAi) WBPaper00028478
- ftn-1 (Ferritin): (RNAi) WBPaper00024497
- cdk-2: (RNAi) WBPaper00005654; (RNAi) WBPaper00032251; (RNAi) WBPaper00003554
- prx-10: (RNAi) WBPaper00024925
- capg-1 (Condensin complex subunit capg-1): (RNAi) WBPaper00006395; (RNAi) WBPaper00029258; (RNAi) WBPaper00032450
- mrpl-24: (RNAi) WBPaper00004402; (RNAi) WBPaper00024497; (RNAi) WBPaper00064339
- tra-1: (allele) WBPaper00035459; (RNAi) WBPaper00025054
- csn-5: (RNAi) WBPaper00005654; (RNAi) WBPaper00006395; (RNAi) WBPaper00025054; 1 more
- tag-335: (RNAi) WBPaper00005654; (RNAi) WBPaper00025054
- F01F1.3: (RNAi) WBPaper00024497
- Y64G10A.2: (RNAi) WBPaper00024925
- lam-1: (RNAi) WBPaper00005654; (RNAi) WBPaper00006395; (RNAi) WBPaper00025054; 1 more
- cdk-5: (RNAi) WBPaper00024925
- rga-8: (RNAi) WBPaper00024200
- M117.3: (RNAi) WBPaper00005654; (RNAi) WBPaper00006395; (RNAi) WBPaper00025054; 1 more
- his-32: (RNAi) WBPaper00006395; (RNAi) WBPaper00024497; (RNAi) WBPaper00025054
- dib-1: (RNAi) WBPaper00004651; (RNAi) WBPaper00024539
- hmg-4: (RNAi) WBPaper00004403; (RNAi) WBPaper00005599; (RNAi) WBPaper00025054; 1 more
- F26H11.8: (RNAi) WBPaper00025054
- rpsa-1: (RNAi) WBPaper00004403; (RNAi) WBPaper00025054
- nssp-44: (RNAi) WBPaper00006395
- piga-1 (PIGA GPI anchor biosynthesis domain-containing protein): (allele) WBPaper00040722
- cls-1: (RNAi) WBPaper00004951; (RNAi) WBPaper00024200
- elt-1: (allele) WBPaper00025190; (RNAi) WBPaper00005654; (RNAi) WBPaper00006395; 1 more
- spo-11: (RNAi) WBPaper00029258
- gls-1: (RNAi) WBPaper00029258; (RNAi) WBPaper00033153
- nuo-5: (RNAi) WBPaper00005654; (RNAi) WBPaper00025054
- gbf-1: (RNAi) WBPaper00006395
- T09B4.2: (RNAi) WBPaper00005599
- ddo-2: (RNAi) WBPaper00004651
- syf-3: (RNAi) WBPaper00005654; (RNAi) WBPaper00004769; (RNAi) WBPaper00006395; 2 more
- tbx-8: (allele) WBPaper00025190; (RNAi) WBPaper00006477; (RNAi) WBPaper00024194; 2 more
- srpa-72: (RNAi) WBPaper00005654; (RNAi) WBPaper00006395; (RNAi) WBPaper00025054
- pars-1: (RNAi) WBPaper00004403; (RNAi) WBPaper00005654; (RNAi) WBPaper00006395; 1 more
- ZK1127.5: (RNAi) WBPaper00005599; (RNAi) WBPaper00005654; (RNAi) WBPaper00006395; 1 more
- let-302: (allele) WBPaper00001303
- nhr-49: (RNAi) WBPaper00027756
- sem-5: (RNAi) WBPaper00005654; (RNAi) WBPaper00027756
- perm-5: (RNAi) WBPaper00004651; (RNAi) WBPaper00005654; (RNAi) WBPaper00006395; 3 more
- vep-1: (RNAi) WBPaper00006395
- nxt-1 (NTF2-related export protein): (RNAi) WBPaper00004402; (RNAi) WBPaper00006395; (RNAi) WBPaper00025054
- vab-19: (allele) WBPaper00032244; (RNAi) WBPaper00006395; (RNAi) WBPaper00056424
- mrpl-15: (RNAi) WBPaper00004402; (RNAi) WBPaper00025054; (RNAi) WBPaper00064339
- Y77E11A.7: (RNAi) WBPaper00004651
- nop-1: (allele) WB:WBVar00088046
- gon-1: (RNAi) WBPaper00005654
- pid-3: (RNAi) WBPaper00004402; (RNAi) WBPaper00005599; (RNAi) WBPaper00006395; 3 more
- pdi-2: (RNAi) WBPaper00005654; (RNAi) WBPaper00003994
- let-716: (RNAi) WBPaper00005599; (RNAi) WBPaper00036429
- gly-4: (RNAi) WBPaper00045573
- pas-2: (RNAi) WBPaper00025054
- Y71F9B.6: (RNAi) WBPaper00005224
- oxa-1: (RNAi) WBPaper00004402; (RNAi) WBPaper00006395; (RNAi) WBPaper00025054
- stu-15: (allele) WBPaper00003120
- atp-1: (RNAi) WBPaper00004402; (RNAi) WBPaper00006395; (RNAi) WBPaper00025054
- Y111B2A.34: (RNAi) WBPaper00013412
- prp-31: (RNAi) WBPaper00004402; (RNAi) WBPaper00006395; (RNAi) WBPaper00025054; 4 more
- cel-1 (mRNA guanylyltransferase): (RNAi) WBPaper00004540; (RNAi) WBPaper00006395; (RNAi) WBPaper00025054; 2 more
- vig-1: (RNAi) WBPaper00004651
- ntfc-1: (RNAi) WBPaper00024497
- K07G6.1 (C6 domain-containing protein): (RNAi) WBPaper00029258
- pfd-3: (RNAi) WBPaper00004402; (RNAi) WBPaper00005716; (RNAi) WBPaper00006395; 2 more
- flh-1: (RNAi) WBPaper00005599
- eef-2: (RNAi) WBPaper00004402; (RNAi) WBPaper00006395
- dab-1: (RNAi) WBPaper00005654; (RNAi) WBPaper00006395; (RNAi) WBPaper00027108; 1 more
- ani-1: (RNAi) WBPaper00004540; (RNAi) WBPaper00004403; (RNAi) WBPaper00005654; 4 more
- ubc-12: (RNAi) WBPaper00004402; (RNAi) WBPaper00006395; (RNAi) WBPaper00025054; 3 more
- aipr-1: (RNAi) WBPaper00024925
- unc-59: (RNAi) WBPaper00024925; (RNAi) WBPaper00029258; (RNAi) WBPaper00040284
- srx-112: (RNAi) WBPaper00006395
- F54C8.1: (RNAi) WBPaper00024497; (RNAi) WBPaper00024539
- mrpl-28: (RNAi) WBPaper00004651; (RNAi) WBPaper00005654; (RNAi) WBPaper00025054
- T23D8.3: (RNAi) WBPaper00004402; (RNAi) WBPaper00025054
- zipt-11: (RNAi) WBPaper00004402; (RNAi) WBPaper00064339
- unc-97: (RNAi) WBPaper00005654; (RNAi) WBPaper00006395; (RNAi) WBPaper00025054; 2 more
- tmed-10: (RNAi) WBPaper00024200
- sptf-3 (Specificity protein transcription factor 3): (RNAi) WBPaper00006395; (RNAi) WBPaper00024497; (RNAi) WBPaper00025054; 1 more
- spn-4: (allele) WBPaper00032264; (RNAi) WBPaper00005194; (RNAi) WBPaper00024497; 3 more
- sqv-8: (RNAi) WBPaper00045573
- gtf-2F1: (RNAi) WBPaper00024497; (RNAi) WBPaper00025054; (RNAi) WBPaper00024925
- mog-1 (putative pre-mRNA-splicing factor ATP-dependent RNA helicase mog-1): (RNAi) WBPaper00004403; (RNAi) WBPaper00005654; (RNAi) WBPaper00006395; 5 more
- irx-1 (Putative iroquois-class homeodomain protein irx-1): (RNAi) WBPaper00027135
- stu-9: (allele) WBPaper00003120
- F35A5.8: (RNAi) WBPaper00024200
- glr-2: (RNAi) WBPaper00004651
- cec-4 (Chromo domain-containing protein cec-4): (RNAi) WBPaper00005599
- icd-2: (RNAi) WBPaper00004402; (RNAi) WBPaper00006395; (RNAi) WBPaper00025054; 2 more
- rpap-2: (RNAi) WBPaper00005599; (RNAi) WBPaper00005654; (RNAi) WBPaper00006395
- him-3: (allele) WBPaper00000179; (RNAi) WBPaper00005599; (RNAi) WBPaper00005654; 2 more
- yars-2: (RNAi) WBPaper00005654
- cul-6 (Cullin-6): (RNAi) WBPaper00005736
- ZC262.7: (RNAi) WBPaper00024200
- F47G3.3: (RNAi) WBPaper00024925
- mdt-18: (RNAi) WBPaper00004402; (RNAi) WBPaper00005599; (RNAi) WBPaper00006395; 3 more
- tpst-2: (RNAi) WBPaper00025054
- gei-13: (RNAi) WBPaper00027756
- Y43E12A.3 (BTB domain-containing protein): (RNAi) WBPaper00005599
- his-13: (RNAi) WBPaper00006395; (RNAi) WBPaper00025054
- F31F7.1: (RNAi) WBPaper00006395
- bcat-1: (RNAi) WBPaper00004651; (RNAi) WBPaper00024497
- T22D1.5: (RNAi) WBPaper00024925
- mig-6: (RNAi) WBPaper00005654
- rab-21: (RNAi) WBPaper00024925
- eri-1: (allele) WBPaper00038341
- C41C4.19: (RNAi) WBPaper00024925
- snpn-1: (RNAi) WBPaper00005599
- glo-3: (allele) WBPaper00025094
- wrt-4: (RNAi) WBPaper00004651
- mog-3: (RNAi) WBPaper00005599
- fli-1: (allele) WB:WBVar00249410
- pph-7: (allele) WBPaper00066469; (RNAi) WBPaper00006395
- Y71H2AM.20: (RNAi) WBPaper00006395
- rmd-1 (Regulator of microtubule dynamics protein 1): (RNAi) WBPaper00004540; (RNAi) WBPaper00004403; (RNAi) WBPaper00004769; 1 more
- clec-178: (RNAi) WBPaper00024497; (RNAi) WBPaper00029258
- tsr-2: (RNAi) WBPaper00025054
- dna-2: (RNAi) WBPaper00005599; (RNAi) WBPaper00005745
- Y71F9AM.8: (RNAi) WBPaper00004651
- hil-6: (RNAi) WBPaper00024925; (RNAi) WBPaper00029258
- mcm-3: (RNAi) WBPaper00005599; (RNAi) WBPaper00025054; (RNAi) WBPaper00031057
- smn-1: (RNAi) WBPaper00004651; (RNAi) WBPaper00004402; (RNAi) WBPaper00025054; 2 more
- T14B4.8: (RNAi) WBPaper00006395
- his-7: (RNAi) WBPaper00006395; (RNAi) WBPaper00024497; (RNAi) WBPaper00025054; 1 more
- sig-7: (RNAi) WBPaper00024497; (RNAi) WBPaper00025054; (RNAi) WBPaper00024925; 1 more
- rpn-9: (allele) WBPaper00056554; (RNAi) WBPaper00005599; (RNAi) WBPaper00005654; 2 more
- R186.8: (RNAi) WBPaper00025054
- perm-1: (RNAi) WBPaper00005599; (RNAi) WBPaper00005654; (RNAi) WBPaper00006395; 3 more
- sucl-1 (Succinate--CoA ligase): (RNAi) WBPaper00028381
- aagr-3: (RNAi) WBPaper00005599
- syp-3: (RNAi) WBPaper00004651; (RNAi) WBPaper00005599; (RNAi) WBPaper00044282
- vha-20: (RNAi) WBPaper00006395
- mrps-33: (RNAi) WBPaper00025054
- sec-23: (RNAi) WBPaper00006395; (RNAi) WBPaper00006236; (RNAi) WBPaper00024200; 1 more
- cids-1: (allele) WB:WBVar00251560
- pak-1: (RNAi) WBPaper00035946
- irg-2 (Protein irg-2): (RNAi) WBPaper00037682
- vit-3 (Vitellogenin-3): (RNAi) WBPaper00005654
- rpn-3: (RNAi) WBPaper00004403; (RNAi) WBPaper00005599; (RNAi) WBPaper00005553; 3 more
- F10E9.7 (uncharacterized protein): (RNAi) WBPaper00006395
- oops-1: (RNAi) WBPaper00005654; (RNAi) WBPaper00025054
- K04F10.3: (RNAi) WBPaper00004651
- rpl-13: (RNAi) WBPaper00004402; (RNAi) WBPaper00006395; (RNAi) WBPaper00025054
- affl-2: (RNAi) WBPaper00004651
- rpl-10a: (RNAi) WBPaper00004402; (RNAi) WBPaper00006395; (RNAi) WBPaper00025054
- fbxb-119: (RNAi) WBPaper00024925
- lelo-3: (RNAi) WBPaper00024925
- npp-13 (Nuclear pore protein): (RNAi) WBPaper00004651; (RNAi) WBPaper00025054; (RNAi) WBPaper00006202
- srh-28: (RNAi) WBPaper00029258
- C29F9.12: (RNAi) WBPaper00005599
- rps-3A: (RNAi) WBPaper00004540; (RNAi) WBPaper00004403; (RNAi) WBPaper00006395; 1 more
- wdr-62 (Cep57 centrosome microtubule-binding domain-containing protein;Protein kinase domain-containing protein;WD Repeat protein;WD_REPEATS_REGION domain-containing protein): (RNAi) WBPaper00025054
- rpb-8: (RNAi) WBPaper00004403; (RNAi) WBPaper00005654; (RNAi) WBPaper00006395; 3 more
- vpr-1: (allele) WBPaper00031951; (RNAi) WBPaper00024200
- ama-1 (DNA-directed RNA polymerase II subunit RPB1): (allele) WBPaper00040140; (allele) WB:WBVar00088584; (allele) WB:WBVar00088586; 6 more
- T04D3.5: (RNAi) WBPaper00024925
- nos-1: (RNAi) WBPaper00027724
- cir-1: (allele) WB:WBVar00250583; (RNAi) WBPaper00004402; (RNAi) WBPaper00004540; 5 more
- lgc-48: (RNAi) WBPaper00025054
- 21ur-8828: (allele) WBPaper00035194
- Y48A6C.12: (allele) WBPaper00035459; (allele) WB:WBVar00144583; (allele) WB:WBVar00250774
- camt-1: (RNAi) WBPaper00004651
- rsl-24D1: (RNAi) WBPaper00006395; (RNAi) WBPaper00025054
- repo-1: (RNAi) WBPaper00005599; (RNAi) WBPaper00006395; (RNAi) WBPaper00025054; 4 more
- hpo-19: (RNAi) WBPaper00005654; (RNAi) WBPaper00024497
- pas-1 (Proteasome subunit alpha type-6): (RNAi) WBPaper00005553; (RNAi) WBPaper00025054; (RNAi) WBPaper00024925
- let-268 (Procollagen-lysine,2-oxoglutarate 5-dioxygenase): (RNAi) WBPaper00006395; (RNAi) WBPaper00025054; (RNAi) WBPaper00004421
- pat-12: (allele) WBPaper00037850; (RNAi) WBPaper00004403; (RNAi) WBPaper00005654; 4 more
- gpx-1: (RNAi) WBPaper00036429
- cfim-2: (RNAi) WBPaper00036244; (RNAi) WBPaper00058884
- gmpr-1: (RNAi) WBPaper00029258
- hsp-4: (RNAi) WBPaper00006395; (RNAi) WBPaper00025163
- snpc-3.4: (RNAi) WBPaper00024925
- F32B5.6: (RNAi) WBPaper00006395
- twk-26: (RNAi) WBPaper00025054
- let-112: (allele) WBPaper00003985
- mrps-18.C (28S ribosomal protein S18c, mitochondrial): (RNAi) WBPaper00005654; (RNAi) WBPaper00006395
- fzy-1: (RNAi) WBPaper00005654; (RNAi) WBPaper00006395; (RNAi) WBPaper00024497; 2 more
- marc-2: (RNAi) WBPaper00005654; (RNAi) WBPaper00006395
- col-157: (RNAi) WBPaper00006395
- nuo-4: (RNAi) WBPaper00005654; (RNAi) WBPaper00006395
- Y37E3.22: (RNAi) WBPaper00025054
- C25E10.16: (RNAi) WBPaper00025054
- saps-1: (RNAi) WBPaper00004651; (RNAi) WBPaper00005654; (RNAi) WBPaper00006395; 1 more
- obr-2: (RNAi) WBPaper00004651; (RNAi) WBPaper00030935
- csn-6: (RNAi) WBPaper00004651; (RNAi) WBPaper00025054
- dbt-1 (Lipoamide acyltransferase component of branched-chain alpha-keto acid dehydrogenase complex, mitochondrial): (allele) WBPaper00048986; (RNAi) WBPaper00024497; (RNAi) WBPaper00048986
- anr-53: (RNAi) WBPaper00005654; (RNAi) WBPaper00006395
- lin-26: (allele) WBPaper00002025; (allele) WBPaper00025190; (allele) WB:WBVar00088778; 6 more
- elb-1: (RNAi) WBPaper00004403; (RNAi) WBPaper00005654; (RNAi) WBPaper00025054; 1 more
- Y47G6A.18: (RNAi) WBPaper00025054; (RNAi) WBPaper00024200
- sbp-1: (RNAi) WBPaper00024497; (RNAi) WBPaper00029258
- C49C3.7: (RNAi) WBPaper00005486
- sago-2: (RNAi) WBPaper00024925
- lin-45 (Raf homolog serine/threonine-protein kinase): (RNAi) WBPaper00027756
- mdt-28: (RNAi) WBPaper00025054; (RNAi) WBPaper00042082
- sdc-2: (RNAi) WBPaper00004651; (RNAi) WBPaper00005654; (RNAi) WBPaper00027756; 1 more
- chch-3 (MICOS complex subunit MIC19): (RNAi) WBPaper00004651
- gip-2 (Gamma-tubulin interacting protein 2): (RNAi) WBPaper00024497; (RNAi) WBPaper00024925; (RNAi) WBPaper00029258
- cpsf-4: (RNAi) WBPaper00005599; (RNAi) WBPaper00005654; (RNAi) WBPaper00006395; 3 more
- hrg-9: (RNAi) WBPaper00004651
- cil-7: (RNAi) WBPaper00006395
- W09H1.4: (RNAi) WBPaper00006395; (RNAi) WBPaper00025054
- ncs-5: (RNAi) WBPaper00004651
- atad-3: (RNAi) WBPaper00005599; (RNAi) WBPaper00005654; (RNAi) WBPaper00006395; 1 more
- rhgf-2: (RNAi) WBPaper00006395
- spd-1: (allele) WBPaper00003120
- dtmk-1: (RNAi) WBPaper00029258
- xpf-1: (allele) WBPaper00000179; (allele) WBPaper00044163; (RNAi) WBPaper00024497; 1 more
- rgr-1: (RNAi) WBPaper00004403; (RNAi) WBPaper00005599; (RNAi) WBPaper00025054; 1 more
- 21ur-2256: (allele) WBPaper00032244
- rsp-6: (RNAi) WBPaper00005023; (RNAi) WBPaper00004261; (RNAi) WBPaper00036244
- ears-1: (RNAi) WBPaper00025054; (RNAi) WBPaper00064339
- pas-3: (RNAi) WBPaper00004402; (RNAi) WBPaper00005553; (RNAi) WBPaper00006395; 1 more
- ekl-7: (RNAi) WBPaper00004402; (RNAi) WBPaper00006395; (RNAi) WBPaper00036429
- ears-2: (RNAi) WBPaper00029258
- sup-9: (allele) WBPaper00036021
- T08B2.11: (RNAi) WBPaper00004651; (RNAi) WBPaper00005654; (RNAi) WBPaper00046120
- nmrk-1: (RNAi) WBPaper00064339
- apc-2: (RNAi) WBPaper00004403; (RNAi) WBPaper00005654; (RNAi) WBPaper00006395; 2 more
- D2096.14: (RNAi) WBPaper00005654; (RNAi) WBPaper00024497; (RNAi) WBPaper00027756; 1 more
- T24B8.7: (RNAi) WBPaper00025054
- mrpl-13: (RNAi) WBPaper00025054
- T20D3.12: (RNAi) WBPaper00024925
- sup-26: (RNAi) WBPaper00006395
- let-589: (allele) WBPaper00003985
- gon-4: (RNAi) WBPaper00004651; (RNAi) WBPaper00005599
- T13C5.10: (RNAi) WBPaper00025054
- pas-5: (allele) WBPaper00032182; (RNAi) WBPaper00004402; (RNAi) WBPaper00006395; 1 more
- dnj-11: (allele) WBPaper00031670; (RNAi) WBPaper00005599
- his-25: (RNAi) WBPaper00006395; (RNAi) WBPaper00025054
- hum-8: (RNAi) WBPaper00024200
- gnrr-2: (RNAi) WBPaper00006367
- ints-5: (RNAi) WBPaper00005654; (RNAi) WBPaper00006395; (RNAi) WBPaper00025054
- tbc-2: (RNAi) WBPaper00005599
- sut-1: (RNAi) WBPaper00025054
- egg-3: (RNAi) WBPaper00005599; (RNAi) WBPaper00005654; (RNAi) WBPaper00025054
- sec-16A.1: (RNAi) WBPaper00004403; (RNAi) WBPaper00025054
- Y47G6A.14: (RNAi) WBPaper00035659
- F47G6.t1: (RNAi) WBPaper00029258
- div-1: (RNAi) WBPaper00005654; (RNAi) WBPaper00006395; (RNAi) WBPaper00025054; 3 more
- baf-1: (allele) WBPaper00028895; (RNAi) WBPaper00025054; (RNAi) WBPaper00004269; 1 more
- F54D5.5: (RNAi) WBPaper00004651; (RNAi) WBPaper00006395; (RNAi) WBPaper00024244
- F44B9.8: (RNAi) WBPaper00025054
- ceh-16: (RNAi) WBPaper00024903
- T19D12.2 (VWFA domain-containing protein): (RNAi) WBPaper00005654
- pgp-9: (RNAi) WBPaper00004651
- sde-2: (RNAi) WBPaper00005599
- aldo-2: (RNAi) WBPaper00005654; (RNAi) WBPaper00025054
- sca-1: (RNAi) WBPaper00006395; (RNAi) WBPaper00004551
- him-7: (allele) WBPaper00000179
- let-332: (allele) WBPaper00001474
- adah-1: (RNAi) WBPaper00025054
- let-262: (allele) WB:WBVar00089017
- cacn-1: (RNAi) WBPaper00005654; (RNAi) WBPaper00006395; (RNAi) WBPaper00025054; 3 more
- lab-1 (Long arms of the bivalent protein 1): (allele) WBPaper00032269; (RNAi) WBPaper00024925
- apx-1: (RNAi) WBPaper00024497
- mrps-14: (RNAi) WBPaper00025054; (RNAi) WBPaper00024925; (RNAi) WBPaper00029258
- ints-8: (RNAi) WBPaper00004402; (RNAi) WBPaper00004651; (RNAi) WBPaper00006395; 1 more
- iff-1: (RNAi) WBPaper00004403; (RNAi) WBPaper00005599; (RNAi) WBPaper00005654; 1 more
- ess-2: (RNAi) WBPaper00036244
- lam-3: (RNAi) WBPaper00006395; (RNAi) WBPaper00056424
- sptl-1: (RNAi) WBPaper00004651; (RNAi) WBPaper00006395
- lig-4: (RNAi) WBPaper00025138
- sna-1: (RNAi) WBPaper00029092
- nstp-10: (RNAi) WBPaper00006395
- sdz-28: (RNAi) WBPaper00024497
- mrps-12: (RNAi) WBPaper00025054; (RNAi) WBPaper00029258
- rab-5: (RNAi) WBPaper00004402; (RNAi) WBPaper00006395; (RNAi) WBPaper00025054; 9 more
- mre-11: (RNAi) WBPaper00006262
- hut-1: (RNAi) WBPaper00013412
- popl-1: (RNAi) WBPaper00005599
- ZK809.5 (Cilia- and flagella-associated protein 157): (RNAi) WBPaper00005654
- F58A4.6: (RNAi) WBPaper00004403; (RNAi) WBPaper00025054
- emc-6: (allele) WBPaper00042060; (RNAi) WBPaper00024497; (RNAi) WBPaper00025054; 1 more
- pno-1: (RNAi) WBPaper00025054
- tbp-1: (RNAi) WBPaper00004540; (RNAi) WBPaper00004403; (RNAi) WBPaper00005654; 1 more
- sluh-7: (RNAi) WBPaper00005599; (RNAi) WBPaper00005654; (RNAi) WBPaper00006395; 5 more
- gld-2: (RNAi) WBPaper00004402; (RNAi) WBPaper00006395; (RNAi) WBPaper00025054; 2 more
- ptr-24 (SSD domain-containing protein): (RNAi) WBPaper00027756
- imp-2: (RNAi) WBPaper00006395; (RNAi) WBPaper00024460
- rad-51: (allele) WBPaper00056625; (RNAi) WBPaper00005654; (RNAi) WBPaper00024497; 3 more
- C55B7.11: (RNAi) WBPaper00005599
- coh-3: (RNAi) WBPaper00005486; (RNAi) WBPaper00005937
- vtip-1: (RNAi) WBPaper00005654; (RNAi) WBPaper00006395; (RNAi) WBPaper00027135
- prkl-1: (RNAi) WBPaper00025054
- ajm-1: (RNAi) WBPaper00006395; (RNAi) WBPaper00037755
- sox-2: (RNAi) WBPaper00027756
- B0250.19: (RNAi) WBPaper00006395
- T19A6.4: (RNAi) WBPaper00036429
- F45F2.10: (RNAi) WBPaper00024925
- T01G5.8: (RNAi) WBPaper00004403
- nfm-1 (FERM domain-containing protein): (RNAi) WBPaper00024200
- ins-17: (RNAi) WBPaper00006395
- M03A1.13: (allele) WBPaper00031951
- exos-4.2: (RNAi) WBPaper00024200
- K01G5.10: (RNAi) WBPaper00004403; (RNAi) WBPaper00006395; (RNAi) WBPaper00025054; 1 more
- tre-5: (RNAi) WBPaper00004651
- his-72: (RNAi) WBPaper00004403; (RNAi) WBPaper00006395; (RNAi) WBPaper00024497; 2 more
- sld-5: (RNAi) WBPaper00025054
- rpb-5: (RNAi) WBPaper00004651; (RNAi) WBPaper00025054
- Y43F4B.11: (RNAi) WBPaper00004403; (RNAi) WBPaper00024497; (RNAi) WBPaper00025054; 2 more
- mrpl-9: (RNAi) WBPaper00025054
- mcm-5: (RNAi) WBPaper00004651; (RNAi) WBPaper00004403; (RNAi) WBPaper00005599; 6 more
- mdt-11 (Mediator of RNA polymerase II transcription subunit 11): (RNAi) WBPaper00006395; (RNAi) WBPaper00025054; (RNAi) WBPaper00024925
- mrpl-11: (RNAi) WBPaper00005599; (RNAi) WBPaper00005654
- rpl-22: (allele) WB:WBVar00249969; (RNAi) WBPaper00005654; (RNAi) WBPaper00006395; 1 more
- mat-3: (allele) WBPaper00032281; (RNAi) WBPaper00005654; (RNAi) WBPaper00006395; 6 more
- spt-5: (RNAi) WBPaper00004651; (RNAi) WBPaper00005654; (RNAi) WBPaper00006395; 1 more
- nemt-1: (RNAi) WBPaper00027756
- T23B12.13: (RNAi) WBPaper00025054; (RNAi) WBPaper00024925
- atl-1: (RNAi) WBPaper00006317
- dyrb-1 (Dynein light chain roadblock): (allele) WBPaper00030897; (RNAi) WBPaper00025054; (RNAi) WBPaper00024925
- cars-1: (RNAi) WBPaper00004402; (RNAi) WBPaper00025054; (RNAi) WBPaper00064339
- qars-1: (RNAi) WBPaper00006395; (RNAi) WBPaper00025054
- sas-6: (allele) WBPaper00040126; (RNAi) WBPaper00004540; (RNAi) WBPaper00005654; 3 more
- W10C8.17: (RNAi) WBPaper00005260
- ptp-2: (RNAi) WBPaper00006395
- unc-45: (allele) WBPaper00049692; (RNAi) WBPaper00006395
- zif-1: (RNAi) WBPaper00006004
- ipp-5: (allele) WBPaper00040893
- prp-17: (RNAi) WBPaper00004402; (RNAi) WBPaper00004651; (RNAi) WBPaper00006395; 5 more
- ldb-1: (RNAi) WBPaper00027756
- dpm-3: (RNAi) WBPaper00040722; (RNAi) WBPaper00045573
- rpl-14: (RNAi) WBPaper00004402; (RNAi) WBPaper00006395; (RNAi) WBPaper00025054
- gla-3: (RNAi) WBPaper00024925
- snr-6 (putative small nuclear ribonucleoprotein E): (RNAi) WBPaper00004403; (RNAi) WBPaper00006395; (RNAi) WBPaper00025054; 3 more
- spg-7 (AFG3-like protein spg-7): (allele) WBPaper00003985; (RNAi) WBPaper00004402; (RNAi) WBPaper00006395; 3 more
- asg-1: (RNAi) WBPaper00004402; (RNAi) WBPaper00006395; (RNAi) WBPaper00025054; 1 more
- R10D12.10: (RNAi) WBPaper00006395; (RNAi) WBPaper00032251
- his-33: (RNAi) WBPaper00006395; (RNAi) WBPaper00024497; (RNAi) WBPaper00029258
- mrps-17: (RNAi) WBPaper00005654; (RNAi) WBPaper00024497; (RNAi) WBPaper00025054; 1 more
- gex-5: (RNAi) WBPaper00005654; (RNAi) WBPaper00006395; (RNAi) WBPaper00027135
- abi-1: (RNAi) WBPaper00005599; (RNAi) WBPaper00005654; (RNAi) WBPaper00006395; 3 more
- lelo-4: (RNAi) WBPaper00006395
- his-19: (RNAi) WBPaper00006395; (RNAi) WBPaper00025054
- phg-1: (RNAi) WBPaper00028948; (RNAi) WBPaper00024200
- gad-1 (Gastrulation defective protein 1): (allele) WBPaper00003128; (RNAi) WBPaper00004651; (RNAi) WBPaper00005599; 4 more
- F42C5.6: (RNAi) WBPaper00006395
- rsp-1: (RNAi) WBPaper00005023; (RNAi) WBPaper00004261
- xpo-1: (RNAi) WBPaper00005654; (RNAi) WBPaper00006395; (RNAi) WBPaper00025054
- F02D10.6: (RNAi) WBPaper00005599
- H06I04.8: (RNAi) WBPaper00025054; (RNAi) WBPaper00024925
- egg-4: (RNAi) WBPaper00004402; (RNAi) WBPaper00005654; (RNAi) WBPaper00006395
- F46F11.12: (RNAi) WBPaper00004651
- prp-19: (RNAi) WBPaper00004403; (RNAi) WBPaper00005654; (RNAi) WBPaper00006395; 5 more

Phenotype: embryonic lethal
Animals die during embryonic development. In C. elegans, often assayed as refractile eggs that fail to hatch; when applied to large-scale RNAi screens in C. elegans, more than 10% of embryos die.
Identifier: WBPhenotype:0000050
Parent terms: is a lethal; is a embryonic development variant
Child terms with annotated genes: maternal effect lethal emb (193); paralyzed arrested elongation two fold (27); failure to hatch (61); cytokinesis variant emb (286); embryonic lethal late emb (75); early embryonic lethal (1135); embryonic cell patterning variant (4)
